Organism: Mus musculus
Source: Mouse Genome Informatics, Mammalian Phenotype annotations of single-gene genotypes

Genes whose perturbation gives this phenotype (5):
- Aqp7 (aquaporin 7): Aqp7<tm1Chan>/Aqp7<tm1Chan> PMID:17576812
- Cdk5r1 (cyclin dependent kinase 5, regulatory subunit 1): Cdk5r1<tm1Lht>/Cdk5r1<tm1Lht> PMID:20832057
- Immt (inner membrane protein, mitochondrial): Immt<Gt(AW0256)Wtsi>/Immt<+> PMID:36974636
- Tafa2 (TAFA chemokine like family member 2): Tafa2<tm1Zgwg>/Tafa2<tm1Zgwg> PMID:30137205
- Trp53 (transformation related protein 53): Trp53<tm1Brd>/Trp53<tm1Brd> PMID:22682249

Further genes annotated to more specific terms (46):
Abcc9, Abhd6, Acot11, Ank2, Bbs12, Cbl, Cd36, Cebpb, Crtc2, Crtc3, Degs1, E2f1, Ehd2, Epm2a, Fabp3, Fabp5, Foxa3, Gatm, Gnas, Inpp5k, Ins2, Itprid2, Jmjd8, Kcna3, Lmbrd1,
Mark2, Npy1r, Nr1d1, Nr1h2, Pik3r1, Plin5, Ppara, Pparg, Ppp1r3c, Prkaa2, Prkab2, Prkca, Ptpn11, Rarres2, Slc13a5, Tbc1d4, Thrb, Tlr2, Tnks, Trip10, Txnip

Phenotype: increased cellular glucose import
increased ability of a cell to take in glucose from the environment
Identifier: MP:0003927
Synonyms: enhanced cellular glucose import; improved cellular glucose uptake
Parent terms: is a abnormal cellular glucose uptake
Child terms with annotated genes: increased adipocyte glucose uptake (23); increased muscle cell glucose uptake (29)
